Disease: Brain Waves
Species: Homo sapiens
Database: DisGeNET, all sources
UMLS: C0678909
Class: Organ or Tissue Function

Score 0.1 to 0.3 (14):
- PRKG2 (protein kinase cGMP-dependent 2)
- PTPRK (protein tyrosine phosphatase receptor type K)
- SLC8A2 (solute carrier family 8 member A2)
- SLC7A7 (solute carrier family 7 member 7)
- HDAC9 (histone deacetylase 9)
- FRMD4B (FERM domain containing 4B)
- DSE (dermatan sulfate epimerase)
- DNAH3 (dynein axonemal heavy chain 3)
- PCNX2 (pecanex 2)
- UROC1 (urocanate hydratase 1)
- METTL21C (methyltransferase 21C, AARS1 lysine)
- THSD7A (thrombospondin type 1 domain containing 7A)
- LINC00996 (long independently transcribed non-coding RNA 996)
- SLC8A1-AS1 (SLC8A1 antisense RNA 1)
